rRNA (guanine) methyltransferase activity
Homo sapiens, Gene Ontology annotations

Catalysis of the reaction: S-adenosyl-L-methionine + rRNA = S-adenosyl-L-homocysteine + rRNA containing methylguanine.

Identifier: GO:0016435
Parent terms: is a rRNA methyltransferase activity
Child terms with annotated genes: rRNA (guanosine-2'-O-ribose)-methyltransferase activity (2)
Aspect: molecular function
Evidence codes: IBA biological aspect of ancestor; IEA electronic annotation; IMP mutant phenotype

Genes annotated directly (3):
- MRM1 (mitochondrial rRNA methyltransferase 1): enables, IBA
- FTSJ3 (FtsJ RNA 2'-O-methyltransferase 3): enables, IBA
- BUD23 (BUD23 rRNA methyltransferase and ribosome maturation factor): enables, IMP PMID:25851604; IEA; IBA

Further genes annotated to more specific terms (1):
MRM3
